Organism: Homo sapiens
Source: Enrichr library DisGeNET
Set type: genes associated with a disease
Resource: https://www.disgenet.org

Genes (41):
ACAD9, ACADL, ACTA1, ANO5, BAG3, BIN1, CAPN3, CASQ1, COL12A1, COL6A1, COL6A2, COL6A3, CRYAB, DES, DMD, DPM3, DYSF, FKRP, GNE, GYG1, HNRNPA1, HNRNPA2B1, LAMP2, LARGE1, LDB3,
LMNA, MYH7, MYOT, NEB, ORAI1, POLG, SGCA, SLC25A4, SQSTM1, STIM1, TK2, TPM3, TRIM32, TTN, TWNK, VCP

Gene set: EMG: myopathic abnormalities
